ABarpapaaa
Caenorhabditis elegans, Alliance of Genome Resources curated wild-type expression

embryonic cell

Identifier: WBbt:0006207
Parent terms: is a embryonic cell

Genes expressed here (2):
- elt-6 (Transcription factor elt-6): (Nematoda Life Stage, in situ reporter) PMID:11532911
- egl-18 (Putative transcription factor egl-18): (Nematoda Life Stage, in situ reporter) PMID:11532911
